Phenotype: regulation of circadian rhythm
Species: Danio rerio
Database: ZFIN single-gene phenotypes, by affected structure or process
Description: Any process that modulates the frequency, rate or extent of a circadian rhythm. A circadian rhythm is a biological process in an organism that recurs with a regularity of approximately 24 hours.
Identifier: GO:0042752
Parent terms: is a regulation of biological process
Regulates: regulates circadian rhythm
Child terms with annotated genes: regulation of circadian sleep/wake cycle (2); regulation of locomotor rhythm (2)
Aspect: biological process

Genes whose perturbation gives this phenotype (67):
- unm_t31153: (quality) unm_t31153<t31153> (TU) ZDB-PUB-060606-1
- unm_t30477: (quality) unm_t30477<t30477> (TU) ZDB-PUB-060606-1
- unm_t30283: (quality) unm_t30283<t30283> (TU) ZDB-PUB-060606-1
- unm_t30576: (quality) unm_t30576<t30576> (TU) ZDB-PUB-060606-1
- unm_t30792: (quality) unm_t30792<t30792> (TU) ZDB-PUB-060606-1
- unm_t30191: (quality) unm_t30191<t30191> (TU) ZDB-PUB-060606-1
- unm_t30698: (quality) unm_t30698<t30698> (TU) ZDB-PUB-060606-1
- unm_t30385: (quality) unm_t30385<t30385> (TU) ZDB-PUB-060606-1
- unm_t30481: (quality) unm_t30481<t30481> (TU) ZDB-PUB-060606-1
- unm_t30987: (quality) unm_t30987<t30987> (TU) ZDB-PUB-060606-1
- unm_t30175: (quality) unm_t30175<t30175> (TU) ZDB-PUB-060606-1
- unm_t30717: (quality) unm_t30717<t30717> (TU) ZDB-PUB-060606-1
- unm_t30578: (quality) unm_t30578<t30578> (TU) ZDB-PUB-060606-1
- unm_t30279: (quality) unm_t30279<t30279> (TU) ZDB-PUB-060606-1
- unm_t30700: (quality) unm_t30700<t30700> (TU) ZDB-PUB-060606-1
- unm_t30342: (quality) unm_t30342<t30342> (TU) ZDB-PUB-060606-1
- unm_t30282: (quality) unm_t30282<t30282> (TU) ZDB-PUB-060606-1
- unm_t30193: (quality) unm_t30193<t30193> (TU) ZDB-PUB-060606-1
- unm_t30425: (quality) unm_t30425<t30425> (TU) ZDB-PUB-060606-1
- unm_t30522: (quality) unm_t30522<t30522> (TU) ZDB-PUB-060606-1
- unm_t30939: (quality) unm_t30939<t30939> (TU) ZDB-PUB-060606-1
- unm_t30805: (quality) unm_t30805<t30805> (TU) ZDB-PUB-060606-1
- unm_t30871: (quality) unm_t30871<t30871> (TU) ZDB-PUB-060606-1
- unm_t31068: (quality) unm_t31068<t31068> (TU) ZDB-PUB-060606-1
- unm_t31111: (quality) unm_t31111<t31111> (TU) ZDB-PUB-060606-1
- unm_t30934: (quality) unm_t30934<t30934> (TU) ZDB-PUB-060606-1
- unm_t30321: (quality) unm_t30321<t30321> (TU) ZDB-PUB-060606-1
- unm_t30341: (quality) unm_t30341<t30341> (TU) ZDB-PUB-060606-1
- unm_t30319: (quality) unm_t30319<t30319> (TU) ZDB-PUB-060606-1
- unm_t30577: (quality) unm_t30577<t30577> (TU) ZDB-PUB-060606-1
- unm_t30699: (quality) unm_t30699<t30699> (TU) ZDB-PUB-060606-1
- unm_t31114: (quality) unm_t31114<t31114> (TU) ZDB-PUB-060606-1
- unm_t31112: (quality) unm_t31112<t31112> (TU) ZDB-PUB-060606-1
- unm_t30325: (quality) unm_t30325<t30325> (TU) ZDB-PUB-060606-1
- unm_t30646: (quality) unm_t30646<t30646> (TU) ZDB-PUB-060606-1
- unm_t30249: (quality) unm_t30249<t30249> (TU) ZDB-PUB-060606-1
- unm_t30178: (quality) unm_t30178<t30178> (TU) ZDB-PUB-060606-1
- unm_t30521: (quality) unm_t30521<t30521> (TU) ZDB-PUB-060606-1
- unm_t30252: (quality) unm_t30252<t30252> (TU) ZDB-PUB-060606-1
- unm_t30718: (quality) unm_t30718<t30718> (TU) ZDB-PUB-060606-1
- unm_t30424: (quality) unm_t30424<t30424> (TU) ZDB-PUB-060606-1
- unm_t30519: (quality) unm_t30519<t30519> (TU) ZDB-PUB-060606-1
- unm_t30323: (quality) unm_t30323<t30323> (TU) ZDB-PUB-060606-1
- unm_t31155: (quality) unm_t31155<t31155> (TU) ZDB-PUB-060606-1
- unm_t30478: (quality) unm_t30478<t30478> (TU) ZDB-PUB-060606-1
- unm_t30281: (quality) unm_t30281<t30281> (TU) ZDB-PUB-060606-1
- unm_t30310: (quality) unm_t30310<t30310> (TU) ZDB-PUB-060606-1
- unm_t30647: (quality) unm_t30647<t30647> (TU) ZDB-PUB-060606-1
- unm_t31110: (quality) unm_t31110<t31110> (TU) ZDB-PUB-060606-1
- unm_t30250: (quality) unm_t30250<t30250> (TU) ZDB-PUB-060606-1
- unm_t31152: (quality) unm_t31152<t31152> (TU) ZDB-PUB-060606-1
- unm_t31065: (quality) unm_t31065<t31065> (TU) ZDB-PUB-060606-1
- unm_t30322: (quality) unm_t30322<t30322> (TU) ZDB-PUB-060606-1
- unm_t30520: (quality) unm_t30520<t30520> (TU) ZDB-PUB-060606-1
- unm_t30251: (quality) unm_t30251<t30251> (TU) ZDB-PUB-060606-1
- unm_t31113: (quality) unm_t31113<t31113> (TU) ZDB-PUB-060606-1
- unm_t30806: (quality) unm_t30806<t30806> (TU) ZDB-PUB-060606-1
- unm_t30384: (quality) unm_t30384<t30384> (TU) ZDB-PUB-060606-1
- unm_t30523: (quality) unm_t30523<t30523> (TU) ZDB-PUB-060606-1
- unm_t30479: (quality) unm_t30479<t30479> (TU) ZDB-PUB-060606-1
- unm_t30719: (quality) unm_t30719<t30719> (TU) ZDB-PUB-060606-1
- unm_t30177: (quality) unm_t30177<t30177> (TU) ZDB-PUB-060606-1
- unm_t30340: (quality) unm_t30340<t30340> (TU) ZDB-PUB-060606-1
- unm_t31066: (quality) unm_t31066<t31066> (TU) ZDB-PUB-060606-1
- unm_t30935: (quality) unm_t30935<t30935> (TU) ZDB-PUB-060606-1
- unm_t30324: (quality) unm_t30324<t30324> (TU) ZDB-PUB-060606-1
- unm_t30480: (quality) unm_t30480<t30480> (TU) ZDB-PUB-060606-1

Further genes annotated to more specific terms (4):
- scn1lab (sodium channel, voltage-gated, type I like, alpha b)
- kcnh4a (potassium voltage-gated channel subfamily H member 4a)
- atp7a (ATPase copper transporting alpha)
- pigq (phosphatidylinositol glycan anchor biosynthesis, class Q)
